microRNA set: CCAGUGU
Species: Mus musculus
Database: miEAA, miRBase Seed family mature

microRNAs (2):
mmu-miR-199a-5p, mmu-miR-199b-5p
